Disease: annular pancreas
Species: Drosophila melanogaster
Database: Alliance of Genome Resources disease annotations
Description: A pancreas disease characterized by autosomal dominant inheritance of the annular pancreas (head of the pancreas forming a ring around the second portion of the duodenum) and duodenal stenosis.
Identifier: DOID:0060850
Parent terms: is a pancreas disease
Evidence codes: IEA electronic annotation

Associated genes (1):
- hh (hedgehog): implicated via orthology, IEA based on Ihh (Mmu)
